Organism: Mus musculus
Source: miEAA, miRPathDB GO Biological process mature

microRNAs (1):
- mmu-miR-2861

microRNA set: regulation of muscle organ development
